Organism: Mus musculus
Source: MSigDB 2026.2.Mm, GO molecular function

Members (6):
Htr1d, Htr1a, Htr5b, Htr5a, Htr1b, Htr1f

Gene list: GOMF_GI_O_COUPLED_SEROTONIN_RECEPTOR_ACTIVITY
Gi/o-coupled serotonin receptor activity
Exact source: GO:0001586
